microRNA set: BTBD19
Species: Homo sapiens
Database: miEAA, miRTarBase mature

microRNAs (52):
- hsa-miR-10b-3p
- hsa-miR-1267
- hsa-miR-1277-5p
- hsa-miR-1281
- hsa-miR-129-5p
- hsa-miR-1304-3p
- hsa-miR-143-5p
- hsa-miR-1909-5p
- hsa-miR-190a-3p
- hsa-miR-214-3p
- hsa-miR-223-5p
- hsa-miR-3135a
- hsa-miR-3616-5p
- hsa-miR-3619-5p
- hsa-miR-3664-5p
- hsa-miR-367-5p
- hsa-miR-3672
- hsa-miR-3929
- hsa-miR-4291
- hsa-miR-4423-5p
- hsa-miR-4478
- hsa-miR-4485-5p
- hsa-miR-4524a-3p
- hsa-miR-4639-3p
- hsa-miR-4690-5p
- hsa-miR-4747-5p
- hsa-miR-4774-3p
- hsa-miR-4795-5p
- hsa-miR-4797-5p
- hsa-miR-498-5p
- hsa-miR-5007-5p
- hsa-miR-5011-5p
- hsa-miR-506-5p
- hsa-miR-5196-5p
- hsa-miR-5571-5p
- hsa-miR-5580-3p
- hsa-miR-5588-3p
- hsa-miR-573
- hsa-miR-574-5p
- hsa-miR-645
- hsa-miR-6501-5p
- hsa-miR-6778-3p
- hsa-miR-6794-3p
- hsa-miR-6864-3p
- hsa-miR-6867-5p
- hsa-miR-744-3p
- hsa-miR-761
- hsa-miR-7977
- hsa-miR-8055
- hsa-miR-8077
- hsa-miR-892c-5p
- hsa-miR-922
